Organism: Canis lupus familiaris
Source: Gene Ontology annotations
Aspect: molecular function
Evidence codes: IBA biological aspect of ancestor; IEA electronic annotation

Genes annotated directly (2):
- QPCT: enables, IEA; IBA
- QPCTL: enables, IEA

GO term: glutaminyl-peptide cyclotransferase activity
Catalysis of the reaction: N-terminal L-glutaminyl-[peptide] = N-terminal 5-oxo-L-prolyl-[peptide] + NH4+.
Identifier: GO:0016603
Parent terms: is a aminoacyltransferase activity; is a catalytic activity, acting on a protein
